# retinal vasculopathy with cerebral leukodystrophy

Organism: Caenorhabditis elegans
Source: Alliance of Genome Resources disease annotations
Evidence codes: IEA electronic annotation

A vascular disease characterized by adult onset of microvascular endotheliopathy resulting in central nervous system degeneration with progressive loss of vision, stroke, motor impairment, and cognitive decline that has material basis in heterozygous mutation in TREX1 on chromosome 3p21.31.

Associated genes (1):
- W02F12.4 (Exonuclease domain-containing protein): implicated via orthology, IEA based on TREX1 (Hsa)

Identifier: DOID:0111567
Synonyms: CRV; hereditary cerebroretinal vasculopathy; retinal vasculopathy and cerebral leukoencephalopathy; retinal vasculopathy with cerebral leukoencephalopathy and systemic manifestations; RVCL; RVCL-S
Parent terms: is a autosomal dominant disease; is a vascular disease; is a retinal disease; is a Hereditary Central Nervous System Demyelinating Diseases
